Relations of Homo sapiens FANCB in curated interaction databases, through Pathway Commons

FANCB interacts with BRCA1 (IntAct/BioGRID) [PMID 29656893]; CENPS (BioGRID) [PMID 20347429]; CFTR (IntAct) [PMID 35156780]; CYCS (BioGRID) [PMID 33961781]; DNAJA2 (BioGRID) [PMID 33961781]; DNAJC7 (IntAct/BioGRID) [PMID 28514442, 33961781]; F3 (HPRD) [PMID 11601848]; FAAP100 (IntAct/BioGRID/HPRD) [PMID 17396147, 22343915, 27986371]; FAAP20 (BioGRID) [PMID 22343915, 22705371, 27986371]; FAAP24 (IntAct/BioGRID) [PMID 17289582]; FANCA (IntAct/BioGRID/HPRD) [PMID 17289582, 17396147, 20347428, 22343915, 22705371, 27986371 and 1 more]; FANCC (BioGRID) [PMID 27986371, 33961781]; FANCD2 (BioGRID) [PMID 31180492]; FANCE (BioGRID) [PMID 27986371]; FANCF (BioGRID) [PMID 27986371]; FANCG (IntAct/BioGRID) [PMID 16720839, 17396147, 27986371]; FANCL (IntAct/BioGRID/HPRD) [PMID 16720839, 17396147, 27986371]; FANCM (IntAct/BioGRID/HPRD) [PMID 16116422, 17289582, 17396147, 20347428]; IL6R (IntAct/BioGRID) [PMID 28514442, 33961781]; PPP1R7 (IntAct/BioGRID) [PMID 27173435]; PSMB3 (IntAct/BioGRID) [PMID 28514442]; PTGES3 (BioGRID) [PMID 33961781]; THBS3 (IntAct/BioGRID) [PMID 26186194, 28514442, 33961781]; UBE2T (IntAct/BioGRID) [PMID 28514442, 33542213, 33961781]; VIRMA (BioGRID) [PMID 29507755].
FANCB is in a complex with BLM (CORUM) [PMID 12724401]; FAAP100 (IntAct/CORUM) [PMID 12724401, 14681455, 15502827, 17396147, 19965384, 22343915 and 3 more]; FAAP20 (IntAct) [PMID 14681455, 19965384, 22343915, 24773018, 24910428, 31666700]; FAAP24 (CORUM) [PMID 17396147]; FANCA (IntAct/CORUM) [PMID 12724401, 14681455, 15502827, 16116422, 16116434, 17396147 and 5 more]; FANCC (IntAct/CORUM) [PMID 12724401, 14681455, 15502827, 16116422, 16116434, 17396147 and 5 more]; FANCE (IntAct/CORUM) [PMID 12724401, 14681455, 15502827, 16116422, 16116434, 17396147 and 5 more]; FANCF (IntAct/CORUM) [PMID 12724401, 14681455, 15502827, 16116422, 16116434, 17396147 and 5 more]; FANCG (IntAct/CORUM) [PMID 12724401, 14681455, 15502827, 16116422, 16116434, 17396147 and 5 more]; FANCL (IntAct/CORUM) [PMID 12724401, 14681455, 15502827, 16116422, 17396147, 19965384 and 4 more]; FANCM (CORUM) [PMID 15502827, 16116422, 16116434, 17396147]; RMI1 (CORUM) [PMID 12724401]; RPA1 (CORUM) [PMID 12724401]; TOP3A (CORUM) [PMID 12724401].